Relations of Homo sapiens NOL10 in curated interaction databases, through Pathway Commons

NOL10 interacts with AATF (IntAct/BioGRID) [PMID 26344197, 28514442, 31363146, 33961781]; ABT1 (BioGRID) [PMID 33961781]; ADARB1 (BioGRID) [PMID 33961781]; ANO7 (BioGRID) [PMID 32176628]; ANOS1 (BioGRID) [PMID 33961781]; APEX1 (BioGRID) [PMID 34079125]; BIRC3 (BioGRID) [PMID 30948266]; BRD4 (BioGRID) [PMID 30554943]; BTRC (BioGRID) [PMID 25900982]; CCT2 (BioGRID) [PMID 33961781]; CCT3 (IntAct/BioGRID) [PMID 28514442]; CCT7 (IntAct/BioGRID) [PMID 28514442, 33961781]; CDC14B (IntAct/BioGRID) [PMID 27880917]; CENPA (BioGRID) [PMID 34079125]; CFTR (IntAct) [PMID 36012204]; CHCHD1 (BioGRID) [PMID 32877691]; CHD3 (BioGRID) [PMID 28977666]; CHD4 (BioGRID) [PMID 28977666]; CIT (BioGRID) [PMID 31586073]; COIL (BioGRID) [PMID 34079125]; DCAF4 (BioGRID) [PMID 37689310]; DCPS (BioGRID) [PMID 29478914]; DDX10 (BioGRID) [PMID 33961781]; DDX18 (BioGRID) [PMID 26344197]; DDX23 (BioGRID) [PMID 34079125].
NOL10 interacts with DDX47 (IntAct/BioGRID) [PMID 28514442, 33961781]; DDX52 (BioGRID) [PMID 26344197]; DGCR8 (IntAct/BioGRID) [PMID 28514442]; DHX40 (BioGRID) [PMID 34079125]; DOT1L (BioGRID) [PMID 35850772]; EED (BioGRID) [PMID 24457600]; EIF4A3 (BioGRID) [PMID 29395067]; ESR1 (IntAct/BioGRID) [PMID 31527615]; ESR2 (BioGRID) [PMID 29509190]; FBL (IntAct/BioGRID) [PMID 29568061, 34079125]; FBXW11 (BioGRID) [PMID 33961781]; FGF13 (BioGRID) [PMID 33961781]; FGF3 (IntAct/BioGRID) [PMID 28514442]; FGFBP1 (BioGRID) [PMID 33961781]; FOXA1 (BioGRID) [PMID 27926873]; GLI4 (BioGRID) [PMID 33961781]; GRWD1 (BioGRID) [PMID 26344197]; H1-2 (BioGRID) [PMID 33961781]; H1-4 (BioGRID) [PMID 33961781]; H1-7 (BioGRID) [PMID 33961781]; H2AB2 (BioGRID) [PMID 33961781]; H2AB3 (BioGRID) [PMID 33961781]; H2AC11 (BioGRID) [PMID 33961781]; H2AC13 (BioGRID) [PMID 33961781]; H2AC15 (BioGRID) [PMID 33961781].
NOL10 interacts with H2AC16 (BioGRID) [PMID 33961781]; H2AC17 (BioGRID) [PMID 33961781]; H2AC4 (BioGRID) [PMID 27248496]; H2AC8 (BioGRID) [PMID 27248496]; H2AJ (BioGRID) [PMID 33961781]; H4C1 (BioGRID) [PMID 30804502]; H4C11 (BioGRID) [PMID 30804502]; H4C12 (BioGRID) [PMID 30804502]; H4C13 (BioGRID) [PMID 30804502]; H4C14 (BioGRID) [PMID 30804502]; H4C15 (BioGRID) [PMID 30804502]; H4C16 (BioGRID) [PMID 30804502]; H4C2 (BioGRID) [PMID 30804502]; H4C3 (BioGRID) [PMID 30804502]; H4C4 (BioGRID) [PMID 30804502]; H4C5 (BioGRID) [PMID 30804502]; H4C6 (BioGRID) [PMID 30804502]; H4C8 (BioGRID) [PMID 30804502]; H4C9 (BioGRID) [PMID 30804502]; HNRNPM (IntAct/BioGRID) [PMID 30021884]; IFI16 (IntAct/BioGRID) [PMID 25665578, 25693804]; IMP3 (BioGRID) [PMID 26344197]; IMP4 (BioGRID) [PMID 26344197]; KIF23 (BioGRID) [PMID 31586073]; KRR1 (BioGRID) [PMID 33961781].
NOL10 interacts with LARP7 (BioGRID) [PMID 33961781]; LIN28A (BioGRID) [PMID 33961781]; LINC02910 (BioGRID) [PMID 33961781]; LYRM7 (IntAct) [PMID 27184079]; MAGEB2 (BioGRID) [PMID 33961781]; MEN1 (BioGRID) [PMID 35850772]; MNDA (IntAct/BioGRID) [PMID 25665578]; MPHOSPH10 (BioGRID) [PMID 26344197]; MRTO4 (BioGRID) [PMID 26344197]; MYC (BioGRID) [PMID 29467282, 36424410]; MYCN (BioGRID) [PMID 35013218]; NAT10 (IntAct/BioGRID) [PMID 28514442, 33961781]; NEIL1 (BioGRID) [PMID 33961781]; NELL1 (IntAct) [PMID 21723284]; NGDN (IntAct/BioGRID) [PMID 28514442, 33961781]; NIFK (BioGRID) [PMID 34079125]; NLE1 (BioGRID) [PMID 37689310]; NOL6 (BioGRID) [PMID 26344197]; NOP56 (BioGRID) [PMID 34079125]; NPM1 (BioGRID) [PMID 33961781]; NPM3 (BioGRID) [PMID 33961781]; NR2C2 (BioGRID) [PMID 30463901]; NUP43 (BioGRID) [PMID 37689310]; OBSL1 (BioGRID) [PMID 31343991]; PARP1 (BioGRID) [PMID 34079125].
NOL10 interacts with PHGDH (BioGRID) [PMID 36147463]; PLEKHA4 (BioGRID) [PMID 31091453]; PNMA8A (BioGRID) [PMID 33961781]; POLR1E (BioGRID) [PMID 34079125]; POLR1G (BioGRID) [PMID 34079125]; PPAN (IntAct/BioGRID) [PMID 28514442]; PPP5C (BioGRID) [PMID 26344197]; PRC1 (BioGRID) [PMID 31586073]; RAF1 (BioGRID) [PMID 36244648]; RARA (BioGRID) [PMID 33961781]; RBM19 (BioGRID) [PMID 26344197, 33961781]; RBM4B (BioGRID) [PMID 33961781]; RNF145 (BioGRID) [PMID 33961781]; RPL13 (BioGRID) [PMID 33961781]; RPL13A (BioGRID) [PMID 33961781]; RPL17 (BioGRID) [PMID 33961781]; RPL19 (BioGRID) [PMID 33961781]; RPL23AP32 (BioGRID) [PMID 33961781]; RPL26L1 (BioGRID) [PMID 33961781]; RPL3 (BioGRID) [PMID 33961781]; RPL31 (BioGRID) [PMID 33961781, 34079125]; RPL35 (BioGRID) [PMID 33961781]; RPL36 (BioGRID) [PMID 33961781]; RPL36AL (BioGRID) [PMID 33961781]; RPL4 (BioGRID) [PMID 33961781].
NOL10 interacts with RPL7A (BioGRID) [PMID 33961781]; RPLP0 (BioGRID) [PMID 33961781]; RPS10 (BioGRID) [PMID 33961781]; RPS19 (BioGRID) [PMID 33961781]; RPS2 (IntAct/BioGRID) [PMID 26186194, 28514442, 33961781]; RPS24 (BioGRID) [PMID 34079125]; RPS3 (BioGRID) [PMID 33961781]; RPS3A (BioGRID) [PMID 33961781]; RPS6 (IntAct/BioGRID) [PMID 29568061, 33961781, 34079125]; RPS8 (BioGRID) [PMID 26186194, 33961781]; RPSA (BioGRID) [PMID 33961781]; RPSA2 (BioGRID) [PMID 33961781]; RRP1B (IntAct) [PMID 20926688]; SCARNA22 (BioGRID) [PMID 22751105]; SIRT7 (BioGRID) [PMID 22586326]; SKA3 (BioGRID) [PMID 33106477]; SLX9 (BioGRID) [PMID 34780483]; SNIP1 (BioGRID) [PMID 30404004]; SNRNP40 (BioGRID) [PMID 37689310]; SPICE1 (IntAct/BioGRID) [PMID 26638075]; SRI (BioGRID) [PMID 35271311]; SRPK2 (IntAct/BioGRID) [PMID 32707033]; SRSF1 (BioGRID) [PMID 33961781]; SRSF5 (BioGRID) [PMID 33961781]; SRSF6 (BioGRID) [PMID 33961781].
NOL10 interacts with STAU1 (BioGRID) [PMID 30948266]; SURF6 (BioGRID) [PMID 33961781]; TIPARP (BioGRID) [PMID 35439318]; TP53 (BioGRID) [PMID 32807901]; TRIM25 (BioGRID) [PMID 29117863]; TRIM67 (BioGRID) [PMID 36215168]; USP14 (BioGRID) [PMID 30425250]; UTP4 (BioGRID) [PMID 34079125]; WDR36 (BioGRID) [PMID 26344197]; WDR46 (BioGRID) [PMID 28514442]; ZBTB2 (BioGRID) [PMID 33301849]; ZNF330 (BioGRID) [PMID 34079125]; ZNF467 (BioGRID) [PMID 33961781]; ZNF644 (BioGRID) [PMID 35271311]; ZRANB1 (BioGRID) [PMID 35944360].
NOL10 is in a complex with AATF (CORUM) [PMID 27599843]; NGDN (CORUM) [PMID 27599843].